# Hearing Loss

Organism: Homo sapiens
Source: Harmonizome dataset DisGeNET Gene-Phenotype Associations
Set type: phenotype
Association: gene-phenotype associations curated from genetic association studies
Measurement: genetic association by data aggregation from genome-wide association and other genetic association studies

A general term for the complete or partial loss of the ability to hear from one or both ears. (Experimental Factor Ontology, EFO_0004238)

Genes (37):
ACTG1 AK2 BBS9 BDNF CACNA1D CDC14A CLDN14 DMBX1 ESPN GJB2 GJB3 HINT1 HUWE1 JAG1 KCNQ1 KIAA0586 MITF MTHFR MYO7A OTOF PAX3 PCDH15 PJVK POLD1 PRPS1
PTPN11 PTRH2 SERAC1 SF3B4 SLC26A4 SLC26A5 SMAD4 SMC1A TMC1 TMEM67 TMTC2 USH2A

Link: https://www.disgenet.org/browser/0/1/0/C0497219
